Gene set: RPMI8226
Species: Homo sapiens
Database: Harmonizome dataset CCLE Cell Line Gene CNV Profiles
Set type: cell line
Association: gene-cell line associations by copy number variation of gene across cell lines
Measurement: copy number variation by microarray

High copy number (408):
VWC2L, PML, JAK1, VWC2L-IT1, LRP1B, MIR3679, COL9A1, COL19A1, MNS1, TEX9, SPATA45, RFX7, RSL24D1, MIR628, PIERCE2, DNAAF4, FAM135A, PIGB, CCPG1, DNAAF4-CCPG1, MIR3680-2, MIR3680-1, OGFRL1, RIMS1, MIR4282,
NEDD4, APPL2, CD109, EEF1A1, KHDC3L, DDX43, OOEP, SLC17A5, KHDC1, KHDC1L, DPPA5, KCNQ5-AS1, RAB27A, PYGO1, PRTG, MIR30A, MIR30C2, LINC00472, SDHAF4, CGAS, MTO1, MLF2, KCNQ5, SMAP1, B3GAT2,
SSX7, SSX8P, PKD1P1, CNTN5, WDR72, UNC13C, HSF2BP, NDUFAF4P1, COPS2, MIR4716, LOC145837, TLE3, MIR629, LINC00593, SLC12A1, CTXN2, SECISBP2L, RPLP1, KIF23, EWSAT1, DUT, FBN1, SLC24A5, MYEF2, PAQR5,
EID1, CEP152, SHC4, HCN4, SPESP1, HEXA-AS1, NEO1, THAP10, LARP6, TMEM202, GLCE, GALK2, MIR630, HEXA, REC114, NPTN, ADPGK-AS1, HIGD2B, INSYN1, CD276, TBC1D21, ARIH1, STOML1, LOXL1, LOXL1-AS1,
CELF6, PKM, PARP6, FGF7, DTWD1, GOLGA6B, SENP8, NR2E3, GRAMD2A, BBS4, ADPGK, FAM227B, MYO9A, MIR1266, GNB5, HDC, SLC27A2, BCL2L10, ATP8B4, LRRC49, CT62, ANKS1B, MYO5C, MINDY2, LYSMD2,
TMOD2, LEO1, TMOD3, MAPK6, AP4E1, DCAF13P3, HSP90AB4P, SLTM, FAM81A, BNIP2, GCNT3, GTF2A2, ZNF280D, SCG3, DMXL2, GABPB1-IT1, GABPB1-AS1, MIR4712, NOMO3, GABPB1, MIR2116, LDHAL6B, MYLIP, MIR4639, ALDH1A2,
FOXQ1, ONECUT1, RNF111, GLDN, FOXB1, MIR4713, TIPE3, CYP19A1, CCNB2, LOC145783, FOXF2, AQP9, ARPP19, MIR4645, MYO5A, NRN1, UACA, MYO1E, STMND1, MIR3691, GMPR, PPP1R3G, GMDS-DT, LYRM4, USP8,
RPP40, RBPMS2, MIR1272, PIF1, PLEKHO2, TRPM7, SPPL2A, SERPINB1, LINC01600, ADAM10, ATOSA, ECI2, DTNBP1, C2CD4A, FOXC1, PRP4K, FAM217A, FAM50B, TEX56P, ID4, P2RY13, LOC100130357, TBC1D7, USP50, CPA3,
CPB1, IGDCC3, AGTR1, PDCD7, KBTBD13, UBAP1L, CLPX, SPG21, ANKDD1A, ATXN1, POLR2M, OAZ2, PCLAF, TRIP4, ZNF609, CILP, SERPINB9P1, WRNIP1, MBOAT1, TUBB2B, TUBB2A, LOC100507194, BPHL, ICE2, CDYL,
SERPINB6, LINC01011, SIAH2, SERPINB9, CD83, MCUR1, RANBP9, NOL7, TCF12, MTFMT, SLC35B3, RASL12, SLC51B, GFOD1, GPR87, GPR171, P2RY14, TMEM14EP, C2CD4B, MYZAP, RBM24, IGDCC4, P2RY12, GCOM1, MBNL1-AS1,
HULC, PARP16, LINC00926, LIPC, F13A1, RIPK1, HTATSF1P2, WWTR1-AS1, GYG1, LOC100506207, NQO2, MGC15885, MYLK4, IGSF10, MIR5186, AADACL2, PSMG4, RNF182, LOC285768, ERICH6, PHACTR1, HUS1B, CLRN1, CLRN1-AS1, SNORD16,
RPL4, SNORD18A, SNORD18C, SNORD18B, SIRT5, HIVEP1, PFN2, LOC646903, SSR1, SNRNP48, DSP, VPS13C, RAB11A, PXDC1, LINC02877, MIR4311, CGNL1, IRF4, HLTF-AS1, HLTF, RNF13, MIR190A, EDN1, AADACP1, WWTR1,
TM4SF4, HPS3, SNAPC5, SCARNA14, MAK, CAP2, TMEM14B, TMEM14C, TFAP2A-AS1, TFAP2A, GMDS, ARHGEF26, BMP6, EIF2A, SERP1, DIS3L, P2RY1, SYCP2L, GCM2, ANKUB1, COMMD2, C6orf52, TIPIN, TM4SF1, INTS14,
ISL2, MED12L, DPP8, SNX22, PPIB, SNX1, MBNL1, TLN2, FAM8A1, LACTB, RPS27L, MIR4511, APH1B, CP, MIR548A1, CA12, MIR5689, LINC00518, KDM1B, AADAC, ARHGEF26-AS1, ADTRP, RAP2B, SMAD6, MAP2K1,
TM4SF18, SEMA6D, DHX36, LCTL, ZWILCH, ERVFRD-1, SMIM13, USP3-AS1, FBXL22, C15orf61, IQCH-AS1, IQCH, TSC22D2, RREB1, SCARNA27, EEF1E1, ELOVL2, ELOVL2-AS1, GCNT2, CSNK1G1, FEM1B, NUP153, ITGA11, CIAO2A, BLOC1S5,
EEF1E1-BLOC1S5, PIP5K1P1, TPM1, GPR149, TXNDC5, RAB8B, SUCNR1, SLC24A1, DENND4A, BLOC1S5-TXNDC5, ANXA2, NHLRC1, TPMT, TMEM170B, DUSP22, PAK1IP1, AAGAB, SELENOT, NEDD9, DAPK2, MEGF11, E2F3, MME, RNF144B, TYRO3P,
SLC22A23, RIOK1, CALML4, SERPINI2, SLITRK3, USP3, FBXO22-AS1, NRG4

Low copy number (299):
PARP9, MIR5705, ABHD17B, CDC42BPB, BRWD3, C9orf85, JPX, HSD17B2, KCTD8, AMN, CARS2, LINC00571, LOC145845, CSNK1A1P1, MIR4510, ANP32AP1, MIR3942, SPAG11A, DPH6, SOAT1, YPEL1, SERPIND1, POM121L4P, CRKL, UFD1,
CLRN3, SNAP29, FOXI2, NPS, RWDD2A, PGM3, MRPL40, C22orf39, MKI67, CLDN5, LINC00895, KLHL22, DGCR6L, MIR1286, RTN4R, GP1BB, SEPT5-GP1BB, SEPTIN5, CFH, UBE2K, GPC5, CHD8, GYPB, TAOK1, CDIN1,
ZDHHC23, CCDC191, LINC01106, PEX26, TUBA8, MEIS2, MIR301B, MIR130B, PPM1F, MIR648, FLJ41941, ATP6V1E1, CECR2, TMEM191A, THOC3, TSSK2, ESS2, ZNF74, MIR3198-1, MICAL3, DGCR11, TBX1, PPP1R15B, TRAF3, HS6ST2,
GNPDA2, HDHD5-AS1, TMEM121B, CECR3, CTAGE7P, MIR4297, GLRX3, PTPRE, PRAP1, ECHS1, MIR3944, CALY, FUOM, SPRN, TUBGCP2, ZNF511, SCART1, ME1, SDF2L1, YDJC, MIR4761, TRPC3, MIR378C, GSC2, SCARF2,
BID, UBE2L3, DGCR5, HSFY1P1, GRAMD1C, FAM163A, PCSK5, HDHD5, ADA2, IL17RA, BNIP3, LINC01164, PPP2R2D, C10orf143, EBF3, BCL2L13, ADAM8, LINC01168, NKX6-2, PWWP2B, LINC02870, LINC00226, CECR7, DGCR2, MFHAS1,
TRIO, GPM6A, LMNTD1, ADGRA1, LRRC27, COMT, MED15, LRBA, LIMCH1, ZNF280A, ZNF280B, CDH13, GAB4, COL6A3, MGMT, SGCG, USP18, TMEM191B, PI4KAP1, RIMBP3, BMS1P20, CCDC116, LRRC74BNL, P2RX6P, P2RX6,
SLC7A4, TOP3B, MIR185, DPYSL4, CDC45, LOC648691, PRAME, PAOX, KNDC1, MIR202, VENTX, UTF1, LINC00896, LOC284865, ZDHHC8, LOC388849, RANBP1, TRMT2A, MIR3618, LRRC74B, AIFM3, TXNRD2, VPREB1, LINC00221, DISC1,
TSNAX-DISC1, CFHR1, GGTLC2, POM121L1P, MAPK1, MIR1306, THAP7-AS1, SLC25A1, FRG2B, HIRA, GGT3P, DTHD1, ASTN2, PPIL2, DGCR8, THAP7, LZTR1, MIR650, KDM6A, PI4KA, CDKN2C, STK32C, ARVCF, TANGO2, DGCR6,
JAKMIP3, DPH6-DT, FAF1, ARHGEF10, LRRK1, CLTCL1, XKR3, ANKRD62P1-PARP4P3, MLPH, INPP5A, ADAM6, RTL10, GNB1L, OR11H12, TCERG1L, CTNND2, OR2T10, OR2T11, LOC642426, CFAP46, CCT8L2, STK32B, SSH3, ANKRD13D, ST6GAL1,
PPP1CA, RAD9A, TBC1D10C, CLCF1, C11orf86, PC, GRK2, KDM2A, FAM30A, POLD4, RHOD, IGLL5, TPTEP1, PEX14, SYT12, DOCK1, BRIX1, DNAJC21, DIAPH2, RAD1, PRLR, CAPSL, IL7R, RANBP3L, SKP2,
MIR580, LMBRD2, ZNF622, AGXT2, LOC100130987, TTC23L, BASP1-AS1, SLC25A18, DNAJC13, SLC1A3, NADK2, RAD54L2, TARS1, AMACR, RXFP3, C1QTNF3, BASP1, MTMR12, LOC646719, C5orf22, MIR4279, GOLPH3, LOC100130744, OTULINL, UGT3A2,
LOC340113, LOC401177, SUB1, MIR4637, ANKH, SLC1A1, NPR3, ZFR, DROSHA, OTULIN, SPEF2, SNHG18, SNORD123, TAS2R1, UGT3A1, C1QTNF3-AMACR, MTRR, FASTKD3, MARCHF6, CCT5, CMBL, UBE2QL1, CDH6, MED10
